Gliosarcoma
Homo sapiens, Enrichr library Rare Diseases AutoRIF ARCHS4 Predictions

Set type: genes associated with a disease
Resource: https://amp.pharm.mssm.edu/geneshot/

Genes (200):
ABCC1 ABCD1 ACSL1 AGPAT3 AKT1 AKT1S1 ALDH4A1 AMPD3 ANAPC2 ANXA11 AP1B1 AP5B1 AP5Z1 APH1A ARAP1 ARHGAP31 ARHGEF10L ARHGEF11 ARHGEF2 ATXN7L3 BCL3 C1QC CAPN1 CAPNS1 CAPZB
CCDC71 CD81 CEBPB CENPB CERS2 CHMP4B CHPF2 CLCN7 CLPTM1 CMTR1 CREG1 CTDSP1 CTSA CTSD CTSZ DHX58 DNM2 DPP7 EHBP1L1 EHD1 EHD4 ELF4 ELL EML3 ERF
FAM120A FBRS FCGRT FLII FOSL2 FURIN GAA GAK GNAI2 GNB2 GRAMD1A GRINA GRN H6PD HELZ2 HS1BP3 ICAM1 IER3 IKBKG IL13RA1 INF2 INPPL1 ISY1-RAB43 KHNYN KIAA2013
KLF16 LAMP1 LAP3 LASP1 LGALS9 LILRB2 LMF2 LRP10 MAN2B1 MAP2K3 MAP3K11 MAPKAPK2 METRNL MGAT1 MGAT4B MINK1 MOB3C MOGS MSC MVP MYH9 MYO9B NAGLU NDST1 NECTIN2
NFKB1 NFKB2 NINJ1 NOP9 NUCB1 OGFR OSGIN1 P4HB PACSIN2 PARP10 PFKFB3 PHRF1 PI4K2B PIM3 PLAUR PLEKHM2 PLEKHO2 PLXNB2 PLXND1 PNPLA6 POR PPARD PPP1R12C PPP6R1 PRKCD
PSAP PTPN1 PXDC1 RAB1B RAB35 RAB5C RAPGEF1 RELB REXO1 RIPK1 RNF19B RPS6KA4 RRBP1 RXRA SBF1 SBNO2 SCAF1 SDF4 SEC61A1 SEPTIN9 SIGLEC1 SIRPA SLC15A3 SLC38A10 SLC39A7
SLC4A2 SLC66A2 SMG5 SPHK1 SPSB1 SQOR SQSTM1 SRC STAT6 STK40 SUPT6H SURF4 SZRD1 TAOK2 TAP1 TBC1D2B TBC1D9B TCIRG1 TFE3 TGFB1 TGOLN2 TICAM1 TLN1 TMBIM1 TMEM127
TMEM259 TMEM63B TNFAIP2 TNFRSF14 TNFRSF1A TNFRSF1B TNIP1 TNS3 TOM1 TPCN1 TRAF1 TRIM25 TRIP10 TYMP UNC93B1 UPF1 USF2 VASP WDR1 WDR81 XAB2 ZC3H12A ZDHHC5 ZNF865 ZYX
